Disease: oculovertebral syndrome
Species: Rattus norvegicus
Database: Alliance of Genome Resources disease annotations
Description: A syndrome characterized by variable expressivity of uveal coloboma, often associated with other ocular abnormalities, and missing vertebrae in the thoracic and/or lumber spine that has material basis in heterozygous mutation in the NR6A1 gene on chromosome 9q33.
Identifier: DOID:0070822
Synonyms: OVS
Parent terms: is a autosomal dominant disease; is a syndrome; is a Musculoskeletal Abnormalities; is a Eye Abnormalities
Evidence codes: IEA electronic annotation

Associated genes (1):
- Nr6a1 (nuclear receptor subfamily 6, group A, member 1): implicated via orthology, IEA based on NR6A1 (Hsa)
